# Top 500 down genes from control vs. Ad5-hACE2 for SARS-CoV-2 infection in mouse lung from GSE158069

Organism: Mus musculus
Source: Enrichr library COVID-19 Related Gene Sets 2021
Set type: gene sets from coronavirus studies: infection signatures, host interactors and screen hits
Resource: https://maayanlab.cloud/covid19/

Genes (402):
Glb1l2, Arhgef15, Plcxd3, Efnb2, Fgf10, Gabarapl1, Phka1, Rgs9, Gata6, Hs6st2, Kcna2, Galnt15, Dcn, Sult1a1, Arl4d, C9, Pcdh7, Fxyd6, Rgs18, Mob2, Fam13c, Esm1, Gata2, Ehbp1, Herpud1,
Abca6, Dmpk, Sspn, Prkg1, Enpp2, Nkd2, Arl4a, Hdx, Pla2r1, Tmem47, Rps6ka5, Per1, Tle1, Cyp26b1, Nova1, Npr2, Ghr, Arhgef12, Rrm2b, Slc22a3, Adcy8, Gpm6a, Fbxl3, Ctso, Poldip2,
Kcnmb2, Rras2, Per3, Slc38a4, Tmem220, Kdm6a, Arhgap20, Insr, Rapgef4, Fggy, Aplnr, Rmdn1, Pllp, Tmem109, Gria1, Otc, Col4a6, Clstn1, Uggt2, Hlf, Arvcf, Taf7, Iyd, Tppp, Ppp1r3c,
Lars2, Sema5a, Slc4a5, Ephx1, Heph, Tbx3, Casq2, Myo6, Upk1b, Stom, Rpl5, Ak4, Trim2, Jmy, Mapt, Lrtm2, Lrrc17, Prrx1, Tmeff2, Fabp3, Syne2, Rbp1, Rapgef5, Tmem204, Cnksr2,
Tmem64, Cd300lg, Ptbp2, Zc3h6, Cradd, Shisa2, Cldn5, Galnt13, Abca9, Plag1, Zcchc14, Runx1t1, Jun, Gabra3, Dbp, Pnrc1, Cldn1, Ttc28, Acss3, Epdr1, Ppm1k, Sema3d, Slc16a2, Crim1, Hyal2,
Raver2, Pde3a, Ect2l, Epn2, Lpl, Adra1a, Akap12, Dixdc1, Slc16a12, Bmp6, Tll1, Tef, Rbp4, Pde4c, Ecm2, Pkd2, Cyp27a1, Spin4, Eda, Slc4a4, Adamts17, Thbd, Aldh6a1, Faim2, Slc5a8,
Immp2l, Pkia, Opcml, Tmem255a, Tcp11l2, Mcc, Gsta3, Slc9a6, Hey1, Lrch2, Fgfr4, Unc45b, Rasl12, Nkain4, Gpt, Des, Alox5, Cds2, Fancb, Igf2, Trpc3, Cbs, Klf9, Sema3g, Ets2,
Sod1, Ryk, Col8a2, Sncg, Prkce, L2hgdh, Bche, Ltbp4, Pgm2l1, Sgtb, Etv1, Hes1, Twsg1, Sox17, Six4, Gng11, Clec14a, Hoxa5, Scube2, Ednrb, Nox4, Medag, Slc16a9, Lurap1l, Fibin,
Aqp8, Plxdc2, Klf15, Tbc1d12, Tob1, A1cf, L3hypdh, Foxo4, Cog3, Ms4a1, Chic1, Angptl2, Rhobtb3, Prkg2, Cntfr, Tgfbr3, Bbs9, Rtn1, Mccc1, Colq, Fbxo17, Gdf10, Tie1, Hoxa3, Wnt2,
Meis2, Cdc42ep1, Npr1, Otud1, Jph2, Nid2, Ptprg, Pim3, Tmtc2, Ccdc85a, Tubb4a, Ambp, Fabp12, Gfra1, Olfml2a, Chst15, Tbx2, Hrg, Caps2, Gatad1, Wdsub1, Rgs6, Wnt10b, Ptgis, Nrp1,
Uchl1, Kcnk2, Nr3c2, Cdo1, Colgalt2, Zbtb10, Crispld2, Mmp16, Mecp2, Sesn1, Dpysl5, Paqr7, Tmtc1, Tnnt1, Agbl4, Gsn, Flrt2, Vgll3, Tns1, Ntn4, Mpdz, Trpc1, Sox18, Rab6b, Sgcd,
Smco4, Cnksr3, Tecrl, Hdac11, Megf6, Nr1d2, Cdkn1c, Sphk1, Kank3, Vamp2, Klhl13, Impdh1, Selenbp1, Efemp1, Slc22a5, Chrdl1, Glp1r, Tnnc1, Azgp1, Ltbp1, Slc38a3, Fdx1, Igf1r, Bmp3, Xpnpep2,
Fzd7, Atp1a2, Por, Nnat, Nbea, Id1, Csrp2, Pcdh19, Slco2a1, Sox7, Pccb, Adamts8, Jam3, Abcb11, Vtn, Wfdc8, Ctdspl, F2, Chst3, Igfbp3, Nhlrc1, Rbpms, Hepacam2, Rps19, Wscd1,
Kcnq5, Hs3st1, Dpyd, Tceal3, Gnaq, Ctsf, Notch3, Ddr2, Adrb2, Nxpe2, Abcg2, Cnrip1, Amigo1, Meis1, Abat, Kank4, Ankrd37, Hoxb5, Esrrg, Ankrd50, Adamts5, Gjb1, Pcdhac2, Lmbrd1, Rps6ka2,
Adcy9, Glt8d2, Fgfr3, FUT10, Zfp30, Acss1, Gprc6a, F5, Mylk3, Irs1, Fabp1, Spire1, Lrrn3, Neo1, Lrp4, Myh7, Gpr21, Prickle1, Adcy2, Galnt5, Fmo3, Lrat, Tril, Lamc3, Pcdhgb6,
Plscr4, Arap2, Klf11, Cbx7, Adarb1, Nr1d1, Fbxo32, Tpd52l2, Rnf103, Synm, Ccbe1, Slc24a3, Ldhb, Klhl38, Mapk12, Pcdhgb7, Aqp1, Esam, Cdkn2c, Ptpru, Steap3, Hmgcs2, Ndrg2, Fam120c, Sox11,
Myrip, Ankrd63

Study: GSE158069
